Organism: Homo sapiens
Source: ChEA3 tissue library, cervix
Content: genes co-expressed with the factor in samples of this tissue

Co-expressed genes (300):
TBPL1, ADRB2, TRMT5, RAB3B, MAST4, PTPN12, RAP2B, LPAR3, VEGFC, ERAP2, TAF13, ACER3, CXCL1, LRAT, FYTTD1, RBM11, SHISA2, BLZF1, GSKIP, PPP3CA, LDAF1, CYP2J2, IFIT5, INHBA, DAAM1,
DPF3, BCL10, DENR, SDC4, EIF5A2, ZNF670, SLFN13, MIX23, RABL3, ZNF878, REEP3, INSYN2B, IFT52, MAP4K4, PCNPP3, CLTRN, NMD3, PALM2AKAP2, SOX9, FGF5, PPARD, IL1A, CCNC, RNF152, RBM46,
TFPI2, FLRT2, STRN3, TMBIM1, MPZL3, AC097711.1, NOCT, KBTBD7, BMAL2, SP100, PLAG1, TBX18, CDH4, RP11-402P6.12, CASP6, ZNF518B, ENOX2, ELOVL4, NET1, ZBED2, BEX1, ME2, ZNF726, RBM43, SNAI2,
KIF3B, RPL7AP28, APOBEC3C, EFNB2, LCE3E, CUL2, ESM1, KATNAL1, BNC1, SQOR, SOX30, STEAP1, ZP4, MAGEE1, SRC, WIF1, SH2D5, RNF6, B3GNT5, ELK3, ADGRF4, PI4K2B, C18orf54, TGFA, PPP3R1,
XIRP2, RPSAP52, TMCC3, TXNL1, COL22A1, SP110, OR2W3, LAMA3, PEX3, SYPL1, PARP9, C1orf116, DCBLD2, HYCC1, ELAVL2, STEAP1B, TP63, B3GNT2, NDUFB5, UAP1, GINS1, ARF6, IRF6, WASL, FGD6,
TLK1, RFFL, RP11-478C6.6, FAM3C2P, KCNQ5, ZNF625-ZNF20, BMS1P13, LAMC2, NR1H4, LRRC8C, RMI1, FAM3C, PTBP3, LIN52, PIP4K2C, PPP4R4, GALNT3, FBXL21P, STYX, EVA1A, ATP6V1D, ARL4C, EXOC5, CYP24A1, MATN3,
ARB2BP, PAFAH1B2, CGB8, RSPO4, CDH3, SLFN5, MBOAT2, TDRD7, CPNE4, IL36G, PPP1CB, RGS20, FAM110C, CAMK2N1, GNAQ, SLC26A7, C14orf39, HTR7, BNIP3P17, MSANTD3, SERPINB2, RAB38, ZNF879, ADTRP, ZNF730,
ARL6, MLF1, NAA30, IFIT3, PMAIP1, ANKRD20A10P, EMB, CORO1C, GMNC, CXCL3, RP11-1070B7.2, RPS26P4, SCOC, LNX2, TRIM59, CDC42, MTMR6, BEX2, IGKV1OR-2, RNF19B, DOK7, AC079776.4, CMPK2, ITGB6, IFIH1,
TNFAIP3, MMP1, PCDHAC1, KDF1, DCK, ZNF836, CYGB, MEMO1, PPP1R14C, DUSP10, CHMP2B, SPINT2, PTHLH, CGB2, ZNF732, ZNF542P, FLRT3, BNIP3P4, B3GALNT1, RP11-193H5.2, GPR87, MAJIN, IFI44, BTC, ADAM19,
TNFRSF25, QRFPR, PCDHB6, RPL29P19, SH3TC2, CDC50B, SELENOT, CASP3, SERPINA6, TRAF3IP2, DTX3L, RND1, ABI1, FAM111B, EPCAM, ETS1, RAB22A, USP27X, RP11-83M16.3, NAA20, NTM, ALCAM, APCDD1L, GPR19, TRNP1,
TOR1AIP1, ZFP36L1, PLPPR5, MOB3B, RP11-1365D11.1, F3, GS1-44D20.1, PIGX, RP11-85G20.2, RIGI, PRNP, INPP4B, NRCAM, LIG4, IGF2BP2, TOX4, DCUN1D1, GABRA5, MRGPRX3, SORCS3, IFIT1, STK24P1, RAB12, NKX2-4, CAPZA1,
AC087762.1, CYCSP39, ZW10, ZNF354C, FCF1, GATA6, C6orf132, BAG4, UBE2D3, HMGN2P31, RAB33B, PTPRZ1, CCIN, S100A14, MTSS1, CGGBP1, SLC66A1LP, NETO1, NKX3-1, SERPINB7, GALC, IFIT2, DEFB4B, B4GALT5, TSPAN16

Transcription factor: ZNF697 (zinc finger protein 697)
